GO term: negative regulation of B cell receptor signaling pathway
Species: Sus scrofa
Database: Gene Ontology annotations
Description: Any process that stops, prevents, or reduces the frequency, rate or extent of signaling pathways initiated by the cross-linking of an antigen receptor on a B cell.
Identifier: GO:0050859
Synonyms: down regulation of B cell receptor signaling pathway; down-regulation of B cell receptor signaling pathway; downregulation of B cell receptor signaling pathway; negative regulation of B cell receptor signalling pathway; negative regulation of B lymphocyte receptor signaling pathway; negative regulation of B lymphocyte receptor signalling pathway
Parent terms: is a regulation of B cell receptor signaling pathway; is a negative regulation of antigen receptor-mediated signaling pathway
Regulates: negatively regulates B cell receptor signaling pathway
Aspect: biological process
Evidence codes: IBA biological aspect of ancestor; IEA electronic annotation

Genes annotated directly (2):
- CD22 (CD22 molecule): involved in, IBA; IEA
- LPXN (leupaxin): involved in, IBA; IEA

Genes annotated directly: involved in, IEA (4):
- CD5 (CD5 molecule)
- GPS2 (G protein pathway suppressor 2)
- PTPN6 (protein tyrosine phosphatase non-receptor type 6)
- LOC100158069 (Fc receptor-like protein 3)
